Gene set: PMC12875146-DMCN-68-394-s005.docx-0-MECP2_MECP2
Species: Homo sapiens
Database: Harmonizome dataset Rummagene Transcription Factor Associations 2026
Study: PMC12875146
Set type: transcription factor
Association: gene-transcription factor associations from automated text-mining of biomedical literature
Measurement: association by text-mining

Genes (17):
MEF2C NPRL2 NPRL3 PCDH19 PNKP PNPO POLG PRRT2 PURA SCN1A SCN1B SCN2A SCN3A SCN8A SIK1 SLC13A5 SLC1A2
